Organism: Homo sapiens
Source: DisGeNET, all sources
Class: Disease or Syndrome

Score 0.1 to 0.3 (1):
- IL1B (interleukin 1 beta)

Score below 0.1, mostly text-mined (39):
- NLRP3 (NLR family pyrin domain containing 3)
- BCKDHA (branched chain keto acid dehydrogenase E1 subunit alpha)
- SLC22A12 (solute carrier family 22 member 12)
- IL10 (interleukin 10)
- P2RX7 (purinergic receptor P2X 7)
- ABCG2 (ATP binding cassette subfamily G member 2 (JR blood group))
- MIR146A (microRNA 146a)
- MIR155 (microRNA 155)
- ALOX5 (arachidonate 5-lipoxygenase)
- ANG (angiogenin)
- APOA1 (apolipoprotein A1)
- CD14 (CD14 molecule)
- CRP (C-reactive protein)
- HDAC1 (histone deacetylase 1)
- IL1A (interleukin 1 alpha)
- IL1RN (interleukin 1 receptor antagonist)
- IL6 (interleukin 6)
- IL17A (interleukin 17A)
- INPP5D (inositol polyphosphate-5-phosphatase D)
- LEP (leptin)
- CYP4F3 (cytochrome P450 family 4 subfamily F member 3)
- MEFV (MEFV innate immunity regulator, pyrin)
- MIF (macrophage migration inhibitory factor)
- MPO (myeloperoxidase)
- POMC (proopiomelanocortin)
- SLC17A1 (solute carrier family 17 member 1)
- TRPV1 (transient receptor potential cation channel subfamily V member 1)
- BET1 (Bet1 golgi vesicular membrane trafficking protein)
- WDHD1 (WD repeat and HMG-box DNA binding protein 1)
- CARD8 (caspase recruitment domain family member 8)
- SIRT1 (sirtuin 1)
- PYCARD (PYD and CARD domain containing)
- IL22 (interleukin 22)
- TREM1 (triggering receptor expressed on myeloid cells 1)
- SLC22A11 (solute carrier family 22 member 11)
- SLC2A9 (solute carrier family 2 member 9)
- SLC22A9 (solute carrier family 22 member 9)
- MIR488 (microRNA 488)
- MIR920 (microRNA 920)

Disease: Primary gout
UMLS: C0149896
